Organism: Mus musculus
Source: Gene Ontology annotations
Aspect: molecular function
Evidence codes: IBA biological aspect of ancestor; IDA direct assay; IMP mutant phenotype; ISO sequence orthology

Genes annotated directly (8):
- Or5ar1 (olfactory receptor family 5 subfamily AR member 1): enables, IMP PMID:29659735
- Or5d18 (olfactory receptor family 5 subfamily D member 18): enables, IDA PMID:11487625
- Obp1a: enables, IDA PMID:9661663; IBA
- Or2c1 (olfactory receptor family 2 subfamily C member 1): enables, IDA PMID:25901328; IDA PMID:29659735
- Gucy2d (guanylate cyclase 2d): enables, IMP PMID:17724338
- Or5d47 (olfactory receptor family 5 subfamily D member 47): enables, IDA PMID:11487625
- Or4e2 (olfactory receptor family 4 subfamily E member 2): enables, IMP PMID:22328155; IMP PMID:25185561; IDA PMID:25901328; IDA PMID:27019154; 2 more
- Mup8 (major urinary protein 8): enables, IDA PMID:21398415; IBA; ISO

Genes annotated directly: enables, ISO (10):
Or5an1b, Or5an11, 5430402E10Rik, Lcn4, Or5an9, Or5an10, Obp2b, Or5an1c, Obp2a, Or5an1

Genes annotated directly: enables, IBA; ISO (16):
Gm14744 Mup13 Mup17 Mup10 Mup5 Mup14 Mup20 Mup3 Mup7 Mup2 Mup15 Mup18 Mup4 Mup11 Mup21 Mup6

Genes annotated directly: enables, IBA (33):
Gm14743 Gm52955 Gm5938 Gm7609 Lcn11 Mup1 Obp1b Or10aa1 Or10aa3 Or10j27 Or10j3 Or10j3b Or10j7 Or10k2 Or12d12 Or12d13 Or12d15 Or12d17 Or12j2 Or12j3 Or12j4 Or12j5 Or13a1 Or13g1 Or1r1
Or2j6 Or4e1 Or6k14 Or6k2 Or6k4 Or6k6 Or6n2 Pbsn

Further genes annotated to more specific terms (181):
Vmn1r199, Vmn1r203, Vmn1r175, Vmn1r43, Vmn1r193, Vmn1r174, Vmn1r24, Vmn1r198, Vmn1r50, Vmn1r101, Vmn1r32, Vmn1r46, Vmn1r206, Vmn1r126, Vmn1r30, Vmn1r210, Vmn1r91, Vmn1r8, Vmn1r17, Vmn1r115, Vmn1r36, Vmn1r26, Vmn1r41, Vmn1r40, Vmn1r257,
Vmn1r90, Vmn1r87, Vmn1r229, Vmn1r167, Vmn1r179, Vmn1r230, Vmn1r29, Vmn1r68, Vmn1r44, Vmn1r75, Vmn1r55, Vmn1r89, Vmn1r122, Vmn1r13, Vmn1r212, Vmn1r236, Vmn1r48, Vmn1r72, Vmn1r112, Vmn1r176, Vmn1r64, Vmn1r214, Vmn1r173, Vmn1r83, Vmn1r73,
Vmn1r211, Vmn1r54, Vmn1r39, Vmn1r123, Vmn1r188, Vmn1r103, Vmn1r94, Vmn1r231, Vmn1r88, Vmn1r12, Vmn1r16, Vmn1r196, Vmn1r81, V1ra8, Vmn1r151, Vmn1r80, Vmn1r124, Vmn1r184, Vmn1r51, Vmn1r220, Vmn1r78, Vmn1r238, Vmn1r18, Vmn1r85, Vmn1r204,
Vmn1r225, Vmn1r202, Vmn1r185, Vmn1r183, Vmn1r226, Vmn1r35, Vmn1r191, Vmn1r209, Vmn1r224, Vmn1r6, Vmn1r61, Vmn1r237, Vmn1r120, Vmn1r49, Vmn1r121, Vmn1r66, Vmn1r142, Vmn1r22, Vmn1r5, Vmn1r207, Vmn1r45, Vmn1r192, Vmn1r2, Vmn1r21, Vmn1r158,
Vmn1r118, Vmn1r217, Vmn1r213, Vmn1r157, Vmn1r37, Vmn1r84, Vmn1r3, Vmn1r23, Vmn1r53, Vmn1r235, Vmn1r104, Vmn1r69, Vmn1r62, Vmn1r178, Vmn1r31, Vmn1r222, Vmn1r119, Vmn1r79, Vmn1r59, Vmn1r116, Vmn1r223, Vmn1r25, Vmn1r114, Vmn1r27, Vmn1r28,
Vmn1r128, Vmn1r208, Vmn1r19, Vmn1r169, Vmn1r86, Vmn1r113, Vmn1r57, Vmn1r4, Vmn1r234, Vmn1r33, Vmn1r232, Vmn1r9, Vmn1r71, Vmn1r14, Vmn1r125, Vmn1r177, Vmn1r52, Vmn1r159, Vmn1r70, Vmn1r227, Vmn1r219, Vmn1r7, Vmn1r194, Vmn1r82, Vmn1r129,
Vmn1r117, Vmn1r189, Vmn1r10, Vmn1r205, Vmn1r47, Vmn1r215, Vmn1r152, Vmn1r160, Vmn1r38, Vmn1r1, Vmn1r195, Vmn1r60, Vmn1r76, Vmn1r58, Vmn1r168, Vmn1r221, Vmn1r42, Vmn1r34, Vmn1r197, Vmn1r218, Vmn1r170, Vmn1r67, Vmn1r233, Vmn1r201, Vmn1r20,
Vmn1r228, Vmn1r149, Vmn1r77, Vmn1r200, Vmn1r74, Vmn1r127

GO term: odorant binding
Binding to an odorant, any substance capable of stimulating the sense of smell.
Identifier: GO:0005549
Parent terms: is a binding
Child terms with annotated genes: pheromone binding (188)
